# regulation of cholesterol transport

Organism: Homo sapiens
Source: Harmonizome dataset GO Biological Process Annotations 2025
Set type: biological process
Association: gene-biological process associations from curated gene annotations
Measurement: association by literature curation

Any process that modulates the frequency, rate or extent of the directed movement of cholesterol into, out of or within a cell, or between cells, by means of some agent such as a transporter or pore. (Gene Ontology, GO_0032374)

Genes (25):
APOC1, NFKBIA, ARV1, NAXE, NUS1, TSPO, NR1H3, ABCB4, TMEM97, C1D, YJEFN3, NR1H2, LIPG, APOA2, CETP, ABCA2, ABCA8, TTC39B, OSBPL6, APOA4, ABCA13, LAMTOR1, ABCA5, PPARG, APOC2

Link: http://amigo.geneontology.org/amigo/term/GO:0032374
